# plant-type primary cell wall biogenesis

Organism: Arabidopsis thaliana
Source: Gene Ontology annotations
Aspect: biological process
Evidence codes: IBA biological aspect of ancestor; IMP mutant phenotype; ISS sequence or structural similarity; TAS traceable author statement

A cellular process that results in the biosynthesis of constituent macromolecules, assembly, and arrangement of constituent parts of cellulose and pectin-containing cell walls that form adjacent to the middle lamella following cell division and during cell expansion. An example of this is found in Arabidopsis thaliana.

Genes annotated directly (8):
- AT1G76670 (Nucleotide-sugar transporter family protein): acts upstream of or within, IMP PMID:25053812
- CESA1 (cellulose synthase 1): acts upstream of or within, IMP PMID:12068120 | involved in, IBA
- CESA10 (cellulose synthase A catalytic subunit 3 UDP-forming-like protein): involved in, IBA; ISS PMID:23386682
- CESA2 (cellulose synthase A2): acts upstream of or within, TAS PMID:9165747 | involved in, IBA
- CESA5 (cellulose synthase 5): involved in, IBA; ISS PMID:23386682
- CESA6 (cellulose synthase 6): acts upstream of or within, IMP PMID:11842152 | involved in, IBA
- CEV1 (Cellulose synthase family protein): acts upstream of or within, IMP PMID:12068120; TAS PMID:9165747 | involved in, IBA
- CSI1 (binding protein): involved in, IMP PMID:21150290

Genes annotated directly: involved in, IBA (20):
- ATCSLB05 (Cellulose synthase family protein)
- CESA4 (cellulose synthase A4)
- CESA9 (cellulose synthase A9)
- CSLB01 (cellulose synthase-like B1)
- CSLB02 (cellulose synthase-like B)
- CSLB03 (cellulose synthase-like B3)
- CSLB04 (cellulose synthase-like B4)
- CSLB06 (cellulose synthase-like B6)
- CSLD1 (cellulose synthase-like D1)
- CSLD2 (cellulose-synthase like D2)
- CSLD3 (cellulose synthase-like D3)
- CSLD4 (cellulose synthase like D4)
- CSLD5 (cellulose synthase-like D5)
- CSLD6 (cellulose synthase-like D6)
- CSLE1 (cellulose synthase like E1)
- CSLG1 (cellulose synthase like G1)
- CSLG2 (cellulose synthase like G2)
- CSLG3 (cellulose synthase like G3)
- IRX1 (cellulose synthase family protein)
- IRX3 (Cellulose synthase family protein)

Identifier: GO:0009833
Synonyms: cellulose and pectin-containing primary cell wall biogenesis; primary cell wall biogenesis
Parent terms: is a plant-type cell wall biogenesis; is a mitotic cell cycle process; part of mitotic cytokinesis
